# methylenetetrahydrofolate dehydrogenase (NADP+) activity

Organism: Rattus norvegicus
Source: Gene Ontology annotations
Aspect: molecular function
Evidence codes: EXP inferred from experiment; IBA biological aspect of ancestor; IDA direct assay; IEA electronic annotation; ISO sequence orthology; ISS sequence or structural similarity

Catalysis of the reaction: (6R)-5,10-methylene-5,6,7,8-tetrahydrofolate + NADP+ = (6R)-5,10-methenyltetrahydrofolate + NADPH.

Genes annotated directly (5):
- Mthfd1 (methylenetetrahydrofolate dehydrogenase, cyclohydrolase and formyltetrahydrofolate synthetase 1): enables, IEA; ISS; IBA; ISO
- Mthfd2l (methylenetetrahydrofolate dehydrogenase (NADP+ dependent) 2-like): enables, IDA PMID:21163947; EXP PMID:24733394; IEA; IBA
- Mthfd1l (methylenetetrahydrofolate dehydrogenase (NADP+ dependent) 1-like): enables, IEA
- Mthfd1-ps1 (methylenetetrahydrofolate dehydrogenase, cyclohydrolase and formyltetrahydrofolate synthetase 1, pseudogene 1): enables, IEA; ISS; IBA; ISO
- Mthfd2 (methylenetetrahydrofolate dehydrogenase (NADP+ dependent) 2, methenyltetrahydrofolate cyclohydrolase): enables, IEA; ISO

Identifier: GO:0004488
Parent terms: is a oxidoreductase activity, acting on the CH-NH group of donors, NAD or NADP as acceptor
